Disease: neuronal ceroid lipofuscinosis 8 northern epilepsy variant
Species: Rattus norvegicus
Database: Rat Genome Database disease ontology annotations
Description: A neuronal ceroid lipofuscinosis that is characterized by onset at 5 to 10 years of age of epilepsy followed by progressive mental retardation and a mixed combination of 'granular,' 'curvilinear,' and 'fingerprint' profile lipopigment patterns and has material basis in a Finnish founder mutation in the CLN8 gene on chromosome 8p23.
Identifier: DOID:0110724
Synonyms: EPMR; Northern epilepsy; Northern epilepsy syndrome; Northern epilepsy variant; northern epilepsy variant, neuronal ceroid lipofuscinosis, Northern epilepsy variant; progressive epilepsy-intellectual disability syndrome, Finnish type
Parent terms: is a autosomal recessive disease; is a neuronal ceroid lipofuscinosis
Evidence codes: ISO sequence orthology

Genes annotated directly (1):
- Cln8 (CLN8, transmembrane ER and ERGIC protein): ISO from OMIM; ISO from ClinVar PMID:10508524
